# inward rectifying potassium channel

Organism: Homo sapiens
Source: Gene Ontology annotations
Aspect: cellular component
Evidence codes: IDA direct assay; IEA electronic annotation; IPI physical interaction; ISS sequence or structural similarity

A protein complex that comprises four pore-forming (Kir6.x) and four regulatory sulphonylurea receptor (SURx) subunits and forms a transmembrane channel through which ions may pass. The opening and closing of the channel is regulated by ATP: binding of ATP to the Kir6.x subunit inhibits channel activity, whereas binding of Mg2+-complexed ATP or ADP to the SURx subunit stimulates channel activity.

Genes annotated directly (4):
- KCNJ11 (potassium inwardly rectifying channel subfamily J member 11): part of, IDA PMID:19805355; IDA PMID:20610380; IPI PMID:29286281; ISS; 1 more
- ABCC8 (ATP binding cassette subfamily C member 8): part of, IDA PMID:20610380; IPI PMID:29286281; IEA
- KCNJ8 (potassium inwardly rectifying channel subfamily J member 8): part of, IEA
- ABCC9 (ATP binding cassette subfamily C member 9): part of, IDA PMID:20610380; ISS; IEA

Identifier: GO:0008282
Synonyms: ATP-sensitive potassium channel complex; inward rectifying K+ channel
Parent terms: is a potassium channel complex; is a plasma membrane protein complex
